Organism: Homo sapiens
Source: Orphanet rare diseases and associated genes

Associated genes (1):
- ATP6V1B2 (ATPase H+ transporting V1 subunit B2): disease-causing germline mutation(s), PMID:24913193

Disease: Autosomal dominant deafness-onychodystrophy syndrome
A rare multiple congenital anomalies syndrome characterized by congenital hearing impairment, small or absent nails on the hands and feet, and small or absent terminal phalanges.
Identifier: ORPHA:79499
Parent terms: is a Deafness-onychodystrophy syndrome
